GO term: negative regulation of chondrocyte development
Species: Danio rerio
Database: Gene Ontology annotations
Description: Any process that decreases the rate, frequency, or extent of the process whose specific outcome is the progression of a chondrocyte over time, from its commitment to its mature state. Chondrocyte development does not include the steps involved in committing a chondroblast to a chondrocyte fate.
Identifier: GO:0061182
Parent terms: is a negative regulation of cell development; is a negative regulation of chondrocyte differentiation; is a regulation of chondrocyte development
Regulates: negatively regulates chondrocyte development
Aspect: biological process
Evidence codes: IBA biological aspect of ancestor

Genes annotated directly (1):
- rflnb (refilin B): involved in, IBA
